Therapeutic Target Database, patented-recorded target

Drugs by highest clinical status
Patented: US9073931, E2 (inhibitor); BDBM50177019 (inhibitor); US9006244, E2b (inhibitor); US9073931, E1 (inhibitor); US9006244, E1 (inhibitor); BDBM50177012 (inhibitor); US9006244, E2a (inhibitor); 67S (inhibitor); US9073931, E3 (inhibitor)
Investigative: 5-chloro-2-(4-phenylbutyl)isoindoline-1,3-dione (inhibitor); N-{4-[2-(4-Methoxyphenyl)ethyl]phenyl}phthalimide (inhibitor); 4,12,17-dehydroxyriccardin C (inhibitor); Guttiferone I (inhibitor); N-{4-[2-(3-Hydroxyphenyl)ethyl]phenyl}phthalimide (inhibitor); 2-(2-hexylphenyl)isoindoline-1,3-dione (inhibitor); N-{4-[2-(4-Hydroxyphenyl)ethyl]phenyl}phthalimide (inhibitor); 2-(2-phenethylphenyl)isoindoline-1,3-dione (inhibitor); GSK-9772 (inhibitor); Riccardin C (inhibitor); 2-benzyl-4,5,6,7-tetrachloroisoindoline-1,3-dione (inhibitor); AZ12260493 (agonist); 4,17-dehydroxyriccardin C (inhibitor); 24(S)-hydroxycholesterol (agonist); 12,17-dehydroxyriccardin C (inhibitor); SR9238 (antagonist); WAY-254011 (inhibitor); acetyl-podocarpic dimer (agonist); 12-dehydroxyriccardin C (inhibitor); 4-dehydroxyriccardin C (inhibitor); GW-3965 (inhibitor); 24(S), 25-epoxycholesterol (agonist); N-{4-[2-(3-Methoxyphenyl)ethyl]phenyl}phthalimide (inhibitor); paxilline (agonist); GSK2033 (antagonist); 17-dehydroxyriccardin C (inhibitor); 2-Benzyl-3-phenyl-7-(trifluoromethyl)-2H-indazole (inhibitor); desmosterol (agonist); 27-hydroxycholesterol (agonist); 22R-hydroxycholesterol (agonist); L-783483 (agonist); WAY-214950 (inhibitor)

Function: Interaction with retinoic acid receptor (RXR) shifts RXR from its role as a silent DNA-binding partner to an active ligand-binding subunit in mediating retinoid responses through target genes defined by LXRES. LXRES are DR4-type response elements characterized by direct repeats of two similar hexanuclotide half-sites spaced by four nucleotides. Plays an important role in the regulation of cholesterol homeostasis, regulating cholesterol uptake through MYLIP-dependent ubiquitination of LDLR, VLDLR and LRP8. Interplays functionally with RORA for the regulation of genes involved in liver metabolism. Nuclear receptor that exhibits a ligand-dependent transcriptional activation activity.
Class: Nuclear hormone receptor
Synonyms: Nuclear receptor subfamily 1 group H member 3; Nuclear receptor LXRalpha; Nuclear orphan receptor LXR-alpha; Liver X receptor alpha; LXRalpha; LXRA
Gene: NR1H3
Target: Oxysterols receptor LXR-alpha (NR1H3)
